Organism: Candida albicans SC5314
Source: Candida Genome Database phenotype annotations

Genes whose perturbation gives this phenotype (4):
- ALS1 (adhesin factor ALS1): null, homozygous diploid, classical genetics, decreased caspofungin-induced flocculation in caspofungin liquid medium PMID:22037180
- EFG1 (KilA-N domain-containing central transcriptional regulator EFG1): null, homozygous diploid, classical genetics, decreased caspofungin-induced flocculation PMID:22037180
- SPF1 (ion-transporting P-type ATPase): null, homozygous diploid, classical genetics PMID:23731904
- TPK2 (cAMP-dependent protein kinase catalytic subunit): null, homozygous diploid, classical genetics PMID:21456055

Phenotype: flocculation: decreased
Adhesion and aggregation of cells in liquid culture to produce clumps of cells.
